Organism: Homo sapiens
Source: miEAA, NPInter mature

microRNAs (1):
hsa-miR-504-5p

microRNA set: TMEM8A
